PFOCR Pathway Figure Associations 2023
Organism: Homo sapiens
Source: Harmonizome

## PMC2854673__F1
Minimally oxidized LDL induces TLR4-dependent lipoprotein uptake by macrophages (Pathway Figure Optical Character Recognition, )
Genes: CD14, CDC42, SYK, TLR4, VAV1

## PMC206993__F9
SPARC-mediated regulation of and coupling to the TGFB signaling system (Pathway Figure Optical Character Recognition, )
Genes: CDK2, SMAD2, SMAD3, SPARC

## PMC2230579__F10
Left, the mechanism, described by , for the proapoptotic function of TSP1 or 2 (Pathway Figure Optical Character Recognition, )
Genes: CD36, FAS, SRC, VLDLR

## PMC3243339__F8
Depiction of how D1 and c-Myc proteins regulate CDDP-induced cell death, with arrow indicating induction and hyphen (-. ) indicating inhibition (Pathway Figure Optical Character Recognition, )
Genes: BIRC5, NFKB1, NFKB2, RELA, RELB

## PMC2586109__F1
Protein kinase C isozymes as therapeutic targets for treatment of human cancers (Pathway Figure Optical Character Recognition, )
Genes: APC, GSK3B, RAC1

## PMC3236209__F6
Transcriptome Analysis of H2O2-Treated Wheat Seedlings Reveals a H2O2-Responsive Fatty Acid Desaturase Gene Participating in Powdery Mildew Resistance (Pathway Figure Optical Character Recognition, )
Genes: ERF, LOX, MYB

## PMC2791157__F3
Decomposition of Gene Expression State Space Trajectories (Pathway Figure Optical Character Recognition, )
Genes: CD38, CDK2, RARA, RXRA

## PMC2966327__F4
Fumarate/nitrate response regulator network in P (Pathway Figure Optical Character Recognition, )
Genes: CRP, ISCU, MSRA, NAPA, NAPG, PEPD

## PMC3126159__F4
Temporal regulation of apoptosis in SeV-infected cells by PI3K (Pathway Figure Optical Character Recognition, )
Genes: APAF1, BAX, IRF3, TBK1, XIAP

## PMC2841057__F1
Aldosterone: Role in the Cardiometabolic Syndrome and Resistant Hypertension (Pathway Figure Optical Character Recognition, )
Genes: AR, ATR, IRS1

## PMC2861543__F6
Differential role for endocytosis in receptor-dependent Nox1 generation of ROS and activation of cellular signalling (Pathway Figure Optical Character Recognition, )
Genes: ATF1, EGFR, NOX1

## PMC209479__F2
Inhibitory effects of SOCS-3 and SHP-1 on LIF-mediated gene expression (Pathway Figure Optical Character Recognition, )
Genes: JAK2, LIF, STAT3

## PMC2675030__F3
Steps in the generation of Th17 cells (Pathway Figure Optical Character Recognition, )
Genes: IL21, IL21R, IL22, RORA, STAT3

## PMC2943748__F6
SENP1 participates in the dynamic regulation of Elk-1 SUMOylation (Pathway Figure Optical Character Recognition, )
Genes: ELK1, FOS, HDAC2, SENP1

## PMC2859139__F1
Immunoregulatory pathways (Pathway Figure Optical Character Recognition, )
Genes: CD28, CD40, IFNG, TGFB1

## PMC1386711__F4
MAPK signaling pathway mapping (Pathway Figure Optical Character Recognition, )
Genes: CDC42, FUS, SELL

## PMC2935335__F1
The highly simplified PI3K/Akt and MAP kinase pathways in thyroid cancer (Pathway Figure Optical Character Recognition, )
Genes: BRAF, MTOR, PTEN, RET

## PMC3192911__F2
Therapeutic tol-DC in organ allotransplantationTol DC can be either recipient- or donor-derived (in the case of living-donor transplantation) (Pathway Figure Optical Character Recognition, )
Genes: APC, FOXP3, HLA-G

## PMC2723786__F1
BCL6 represses CHEK1 and suppresses DNA damage pathways in normal and malignant B-cells (Pathway Figure Optical Character Recognition, )
Genes: ATM, ATR, BCL6, CD40, CHEK1, IRF4

## PMC2634670__F1
Strategies to inhibit the VEGF signalling pathway (Pathway Figure Optical Character Recognition, )
Genes: DLL4, PIGF, VEGFB, VEGFC

## PMC3170087__F2
dsRNA sensors and plasmacytoid dendritic cells in host defense and autoimmunity (Pathway Figure Optical Character Recognition, )
Genes: CD4, IFNG, TLR3

## PMC2635620__F2
Inhibition of each signaling molecules by natural products in insulin signaling (Pathway Figure Optical Character Recognition, )
Genes: MTOR, PDK1, PTEN, SRC

## PMC151039__F1
The classical pathway for bile acid synthesis begins with CYP7A1, which converts cholesterol into 7Alpha-hydroxycholesterol (Pathway Figure Optical Character Recognition, )
Genes: CYP39A1, CYP7A1, CYP7B1

## PMC1456930__F5
The molecular pathways controlling AB generation during aging (Pathway Figure Optical Character Recognition, )
Genes: IGF1, IGF1R, IRS2, PTEN

## PMC2854298__F8
AATF mediates anti-apoptotic effect of the unfolded protein response through transcriptional regulation of AKT1 (Pathway Figure Optical Character Recognition, )
Genes: AATF, AKT1, STAT3, WFS1

## PMC2746247__F1
Pathway Engineered Enzymatic de novo Purine Nucleotide Synthesis (Pathway Figure Optical Character Recognition, )
Genes: NDP, PURA, PURB

## PMC2634014__F1
Possible mechanisms of tip cell selection through modulation of different components of the VEGF signalling pathway following Notch signalling (Pathway Figure Optical Character Recognition, )
Genes: DLL4, NOTCH1, NRP1

## PMC2999931__F2
Postsqualene cholesterol synthetic pathway (Pathway Figure Optical Character Recognition, )
Genes: DHCR24, DHCR7, EBP, HSD17B7, LBR, SC5D

## PMC2921576__F1
Schematic representation of hepatic methionine metabolism (Pathway Figure Optical Character Recognition, )
Genes: BHMT, CBS, GNMT, NNMT

## PMC3166148__F3
The citric acid cycle pathway (reprinted from KEGG []) (Pathway Figure Optical Character Recognition, )
Genes: ACO2, MDH1, PDHB, SUCLA2, SUCLG2

